# hydrolase activity, acting on carbon-nitrogen (but not peptide) bonds

Organism: Xenopus laevis
Source: Gene Ontology annotations
Aspect: molecular function
Evidence codes: IEA electronic annotation

Catalysis of the hydrolysis of any carbon-nitrogen bond, C-N, with the exception of peptide bonds.

Genes annotated directly: enables, IEA (18):
dpysl3.L cad.L dpysl5.S dpysl4.L gda.L crmp1.L XB5950266.L dpysl2.S crmp1.S naaa.L dpysl3.S naaal.L amdhd2.L dpysl4.S dpys.L asah1.L dpysl2.L amdhd1.L

Further genes annotated to more specific terms (105):
- acer1.L (alkaline ceramidase 1 L homeolog)
- acer2.L (alkaline ceramidase 2 L homeolog)
- acer2.S (alkaline ceramidase 2 S homeolog)
- acer3.L (alkaline ceramidase 3 L homeolog)
- acer3.S (alkaline ceramidase 3 S homeolog)
- acy1.2.L (aminoacylase 1, gene 2 L homeolog)
- acy1.S (aminoacylase 1, gene 1 S homeolog)
- acy3.L (aminoacylase 3 L homeolog)
- ada.2.S (adenosine deaminase, gene 2 S homeolog)
- ada.S (adenosine deaminase S homeolog)
- ada2.L (adenosine deaminase 2 L homeolog)
- ada2.S (adenosine deaminase 2 S homeolog)
- adad1.L (adenosine deaminase domain containing 1 L homeolog)
- adad2.S (adenosine deaminase domain containing 2 S homeolog)
- adar.S (adenosine deaminase, RNA-specific S homeolog)
- adarb1.L (adenosine deaminase, RNA-specific, B1 L homeolog)
- adat1.S (adenosine deaminase, tRNA-specific 1 S homeolog)
- adat2.L (adenosine deaminase, tRNA-specific 2 L homeolog)
- afmid.L (arylformamidase L homeolog)
- aga.L (aspartylglucosaminidase L homeolog)
- agmat.L (agmatinase (putative) L homeolog)
- agmat.S (agmatinase (putative) S homeolog)
- aicda.L (activation-induced cytidine deaminase L homeolog)
- aicda.S (activation-induced cytidine deaminase S homeolog)
- allc.L (allantoicase L homeolog)
- ampd1.L (adenosine monophosphate deaminase 1 L homeolog)
- ampd1.S (adenosine monophosphate deaminase 1 S homeolog)
- ampd2.S (adenosine monophosphate deaminase 2 S homeolog)
- ampd3.S (adenosine monophosphate deaminase 3 S homeolog)
- arg1.L (arginase 1 L homeolog)
- arg2.L (arginase 2 L homeolog)
- arg2.S (arginase 2 S homeolog)
- asah2.L (N-acylsphingosine amidohydrolase (non-lysosomal ceramidase) 2 L homeolog)
- aspa.L (aspartoacylase L homeolog)
- aspg.L (asparaginase L homeolog)
- asrgl1.L (asparaginase like 1 L homeolog)
- atic.L (5-aminoimidazole-4-carboxamide ribonucleotide formyltransferase/IMP cyclohydrolase L homeolog)
- atic.S (5-aminoimidazole-4-carboxamide ribonucleotide formyltransferase/IMP cyclohydrolase S homeolog)
- btd.L (biotinidase L homeolog)
- cda.L (cytidine deaminase L homeolog)
- cda.S (cytidine deaminase S homeolog)
- cdadc1.S (cytidine and dCMP deaminase domain containing 1 S homeolog)
- ctps1.L (CTP synthase 1 L homeolog)
- ctps1.S (CTP synthase 1 S homeolog)
- dclre1a.L (DNA cross-link repair 1A L homeolog)
- dclre1b.L (DNA cross-link repair 1B L homeolog)
- dctd.L (dCMP deaminase L homeolog)
- ddah1.L (dimethylarginine dimethylaminohydrolase 1 L homeolog)
- ddah2.L (DDAH family member 2, ADMA-independent L homeolog)
- faah.2.S (fatty acid amide hydrolase, gene 2 S homeolog)
- faah.3.L (fatty acid amide hydrolase, gene 3 L homeolog)
- faah.S (fatty acid amide hydrolase, gene 1 S homeolog)
- gch1.L (GTP cyclohydrolase 1 L homeolog)
- gch1.S (GTP cyclohydrolase 1 S homeolog)
- gls.L (glutaminase L homeolog)
- gls.S (glutaminase S homeolog)
- gls2.L (glutaminase 2 L homeolog)
- gnpda1.L (glucosamine-6-phosphate deaminase 1 L homeolog)
- gnpda1.S (glucosamine-6-phosphate deaminase 1 S homeolog)
- gnpda2.L (glucosamine-6-phosphate deaminase 2 L homeolog)
- hdac1.L (histone deacetylase 1 L homeolog)
- hdac1.S (histone deacetylase 1 S homeolog)
- hdac2.L (histone deacetylase 2 L homeolog)
- hdac2.S (histone deacetylase 2 S homeolog)
- hdac3.S (histone deacetylase 3 S homeolog)
- hdac4.L (histone deacetylase 4 L homeolog)
- hdac4.S (histone deacetylase 4 S homeolog)
- hdac5.L (histone deacetylase 5 L homeolog)
- hdac5.S (histone deacetylase 5 S homeolog)
- hdac6.L (histone deacetylase 6 L homeolog)
- hdac7.L (histone deacetylase 7 L homeolog)
- hdac7.S (histone deacetylase 7 S homeolog)
- hdac8.L (histone deacetylase 8 L homeolog)
- hdac9.L (histone deacetylase 9 L homeolog)
- hdac9.S (histone deacetylase 9 S homeolog)
- mapda.L (N6-Methyl-AMP deaminase L homeolog)
- mblac2.L (metallo-beta-lactamase domain containing 2 L homeolog)
- mthfd1.L (methylenetetrahydrofolate dehydrogenase (NADP+ dependent) 1, methenyltetrahydrofolate cyclohydrolase, formyltetrahydrofolate synthetase L homeolog)
- mthfd2.L (methylenetetrahydrofolate dehydrogenase (NADP+ dependent) 2, methenyltetrahydrofolate cyclohydrolase L homeolog)
- mthfd2l.S (methylenetetrahydrofolate dehydrogenase (NADP+ dependent) 2 like S homeolog)
- nadsyn1.L (NAD synthetase 1 L homeolog)
- ngly1.L (N-glycanase 1 L homeolog)
- ngly1.S (N-glycanase 1 S homeolog)
- nit1.S (nitrilase 1 S homeolog)
- nit2.S (nitrilase family member 2 S homeolog)
- ntan1.L (N-terminal asparagine amidase L homeolog)
- ntaq1.S (N-terminal glutamine amidase 1 S homeolog)
- padi2.S (peptidyl arginine deiminase 2 S homeolog)
- padi4.S (peptidyl arginine deiminase 4 S homeolog)
- park7.L (parkinson protein 7 L homeolog)
- park7.S (parkinson protein 7 S homeolog)
- pdf.S (peptide deformylase, mitochondrial S homeolog)
- pglyrp1.S (peptidoglycan recognition protein 1 S homeolog)
- pglyrp2.L (peptidoglycan recognition protein 2 L homeolog)
- pigl.L (phosphatidylinositol glycan anchor biosynthesis class L L homeolog)
- pm20d1.L (peptidase M20 domain containing 1 L homeolog)
- rida.L (reactive intermediate imine deaminase A homolog L homeolog)
- rida.S (reactive intermediate imine deaminase A homolog S homeolog)
- sirt5.L (sirtuin 5 L homeolog)
- sirt5.S (sirtuin 5 S homeolog)
- tgm2.L (transglutaminase 2 L homeolog)
- tgm2.S (transglutaminase 2 S homeolog)
- upb1.S (ureidopropionase, beta S homeolog)
- urah.L (urate (5-hydroxyiso-) hydrolase L homeolog)
- urah.S (urate (5-hydroxyiso-) hydrolase S homeolog)

Identifier: GO:0016810
Parent terms: is a hydrolase activity
Child terms with annotated genes: hydrolase activity, acting on carbon-nitrogen (but not peptide) bonds, in linear amides (62); hydrolase activity, acting on carbon-nitrogen (but not peptide) bonds, in cyclic amides (9); hydrolase activity, acting on carbon-nitrogen (but not peptide) bonds, in linear amidines (10); hydrolase activity, acting on carbon-nitrogen (but not peptide) bonds, in cyclic amidines (27); deaminase activity (27)
